Organism: Mus musculus
Source: miEAA, GO Annotations indirect mature

microRNAs (8):
mmu-miR-10b-5p mmu-miR-339-5p mmu-miR-19b-3p mmu-miR-301b-3p mmu-miR-10a-5p mmu-miR-665-3p mmu-miR-136-5p mmu-miR-706

microRNA set: regulation of extracellular exosome assembly (GO:1903551)
